# maturation of 5.8S rRNA

Organism: Saccharomyces cerevisiae S288C
Source: Gene Ontology annotations
Aspect: biological process
Evidence codes: IBA biological aspect of ancestor; IDA direct assay; IEA electronic annotation; IMP mutant phenotype

Any process involved in the maturation of a precursor 5.8S ribosomal RNA (rRNA) molecule into a mature 5.8S rRNA molecule.

Genes annotated directly (16):
- POP1 (ribonuclease P/MRP protein subunit POP1): involved in, IDA PMID:32586950
- MAK16 (ribosome biosynthesis protein MAK16): involved in, IBA
- TIF6 (translation initiation factor 6): involved in, IBA
- POP8 (ribonuclease P): involved in, IDA PMID:32586950; IBA
- MTR4 (ATP-dependent RNA helicase MTR4): involved in, IMP PMID:26317469; IBA
- POP5 (RNA-binding protein POP5): involved in, IDA PMID:32586950; IEA
- SNM1 (Snm1p): involved in, IDA PMID:32586950
- LAS1 (rRNA-processing protein LAS1): involved in, IMP PMID:22083961; IBA
- RPP1 (RNA-binding RNA processing protein RPP1): involved in, IDA PMID:32586950
- LRP1 (Lrp1p): involved in, IBA
- POP3 (Pop3p): involved in, IDA PMID:32586950
- NOP53 (Nop53p): involved in, IMP PMID:26317469
- POP6 (ribonuclease P/MRP protein subunit POP6): involved in, IDA PMID:32586950
- RMP1 (Rmp1p): involved in, IDA PMID:32586950
- POP7 (ribonuclease P/MRP protein subunit POP7): involved in, IDA PMID:32586950; IBA
- POP4 (RNase P/RNase MRP complex subunit): involved in, IDA PMID:32586950

Complexes and other annotated entities (1):
- Ribonuclease MRP complex: involved in, IDA PMID:32586950

Further genes annotated to more specific terms (89):
- DIS3 (exosome catalytic subunit DIS3)
- RRP43 (exosome non-catalytic core subunit RRP43)
- RRP9 (ribosomal RNA-processing protein RRP9)
- UTP7 (Utp7p)
- NOP7 (mRNA-binding ribosome synthesis protein NOP7)
- UTP20 (Utp20p)
- RPF1 (rRNA-binding ribosome biosynthesis protein RPF1)
- NSA2 (rRNA-processing protein NSA2)
- BUD21 (Bud21p)
- SNR10 (ncRNA)
- RRP15 (rRNA-processing protein RRP15)
- PWP2 (snoRNA-binding rRNA-processing protein PWP2)
- URB1 (Urb1p)
- CSL4 (exosome non-catalytic core subunit CSL4)
- NOP9 (RNA-binding RNA processing protein NOP9)
- RRP40 (exosome non-catalytic core subunit RRP40)
- UTP10 (snoRNA-binding rRNA-processing protein UTP10)
- RAI1 (decapping nuclease)
- UTP13 (U3 snoRNA-associated protein UTP13)
- NOP19 (Nop19p)
- ERB1 (ribosome biogenesis protein ERB1)
- RRP45 (exosome non-catalytic core subunit RRP45)
- REX2 (Rex2p)
- SNR17B (ncRNA)
- UTP11 (rRNA-processing protein UTP11)
- ESF2 (RNA-binding ATPase activator ESF2)
- NOP14 (snoRNA-binding rRNA-processing protein NOP14)
- SPB1 (27S pre-rRNA (guanosine2922-2'-O)-methyltransferase)
- RPS18B (40S ribosomal protein uS13 RPS18B)
- BUD23 (18S rRNA (guanine1575-N7)-methyltransferase)
- DIP2 (snoRNA-binding rRNA-processing protein DIP2)
- RPS21B (40S ribosomal protein eS21 RPS21B)
- FCF1 (rRNA-processing protein FCF1)
- LOC1 (Loc1p)
- RAT1 (ssRNA exonuclease RAT1)
- RRS1 (ribosome biogenesis protein RRS1)
- LCP5 (small subunit rRNA maturation protein LCP5)
- RPF2 (rRNA-binding ribosome biosynthesis protein RPF2)
- RRP6 (exosome nuclease subunit RRP6)
- DBP6 (putative ATP-dependent RNA helicase DBP6)
- RLP7 (Rlp7p)
- MPP6 (Mpp6p)
- RPL17A (60S ribosomal protein uL22 RPL17A)
- BRX1 (ribosome biogenesis protein BRX1)
- SNR17A (ncRNA)
- MRD1 (RNA-binding ribosome biosynthesis protein MRD1)
- SAS10 (rRNA-processing protein SAS10)
- EMG1 (18S rRNA pseudouridine methyltransferase)
- MAK11 (Mak11p)
- KRR1 (ribosome biosynthesis protein KRR1)
- RCL1 (rRNA-processing endoribonuclease)
- UTP6 (snoRNA-binding rRNA-processing protein UTP6)
- ROK1 (RNA-dependent ATPase ROK1)
- NOP58 (RNA-processing protein NOP58)
- RPS21A (40S ribosomal protein eS21 RPS21A)
- RPL17B (60S ribosomal protein uL22 RPL17B)
- RPS18A (40S ribosomal protein uS13 RPS18A)
- RRP42 (exosome non-catalytic core subunit RRP42)
- FCF2 (Fcf2p)
- RRP5 (Rrp5p)
- NOC4 (ribosome biosynthesis protein NOC4)
- REX3 (RNA exonuclease)
- MPP10 (rRNA-processing protein MPP10)
- MTR3 (exosome non-catalytic core subunit MTR3)
- DBP10 (ATP-dependent RNA helicase DBP10)
- RPS0A (40S ribosomal protein uS2 RPS0A)
- RPS0B (40S ribosomal protein uS2 RPS0B)
- UTP23 (rRNA-binding ribosome biosynthesis protein UTP23)
- MAK5 (ATP-dependent RNA helicase)
- CIC1 (Cic1p)
- RRP4 (exosome non-catalytic core subunit RRP4)
- RPL37B (60S ribosomal protein eL37 RPL37B)
- KRI1 (Kri1p)
- PRP43 (DEAH-box ATP-dependent RNA helicase PRP43)
- RRP46 (exosome non-catalytic core subunit RRP46)
- RNH70 (Rnh70p)
- SKI6 (exosome non-catalytic core subunit SKI6)
- RPL37A (60S ribosomal protein eL37 RPL37A)
- UTP14 (Utp14p)
- TOM1 (E3 ubiquitin-protein ligase TOM1)
- YTM1 (Ytm1p)
- DBP7 (putative ATP-dependent RNA helicase)
- UTP18 (Utp18p)
- DBP3 (RNA-dependent ATPase DBP3)
- DBP8 (ATP-dependent RNA helicase DBP8)
- PNO1 (Pno1p)
- ENP1 (snoRNA-binding rRNA-processing protein ENP1)
- GSP1 (Ran GTPase GSP1)
- GRC3 (polynucleotide 5'-hydroxyl-kinase)

Identifier: GO:0000460
Parent terms: is a rRNA processing
Child terms with annotated genes: maturation of 5.8S rRNA from tricistronic rRNA transcript (SSU-rRNA, 5.8S rRNA, LSU-rRNA) (96)
